Fur-2 iModulon
Acinetobacter baumannii AB5075, iModulonDB, dataset precise139

Regulator: Fur
Function: Iron homeostasis
Category: Inorganic ions
Overlap with the known regulon: precision 37%, recall 44%
Method: independent component analysis of an RNA expression compendium
Expression variance explained: 2.07%

Member genes:
- ABUW_0143: TonB-dependent receptor protein [Inorganic ion transport and metabolism]
- ABUW_0307: hypothetical protein [Inorganic ion transport and metabolism]
- ABUW_0698: flavodoxin/nitric oxide synthase [Inorganic ion transport and metabolism]
- bauF (ABUW_1168): siderophore-interacting protein [Inorganic ion transport and metabolism]
- basA (ABUW_1169): non-ribosomal peptide synthetase [Secondary metabolites biosynthesis, transport, and catabolism]
- basB (ABUW_1170): non-ribosomal peptide synthetase [Secondary metabolites biosynthesis, transport, and catabolism]
- ABUW_1172: hypothetical protein
- bauD (ABUW_1173): ferric acinetobactin transport system permease [Inorganic ion transport and metabolism]
- bauC (ABUW_1174): ferric acinetobactin transport system permease [Inorganic ion transport and metabolism]
- bauE (ABUW_1175): ferric acinetobactin transport system ATP-binding protein [Inorganic ion transport and metabolism]
- bauB (ABUW_1176): ferric acinetobactin transport system periplasmic binding protein [Inorganic ion transport and metabolism]
- bauA (ABUW_1177): ferric acinetobactin receptor [Inorganic ion transport and metabolism]
- basC (ABUW_1178): nonribosomal peptide synthetase BasC [Secondary metabolites biosynthesis, transport, and catabolism]
- basD (ABUW_1179): nonribosomal peptide synthetase BasD [Secondary metabolites biosynthesis, transport, and catabolism]
- basE (ABUW_1180): 2,3-dihydroxybenzoate-AMP ligase [Secondary metabolites biosynthesis, transport, and catabolism]
- basF (ABUW_1181): 2,3 dihydro-2,3 dihydroxybenzoate synthase [Secondary metabolites biosynthesis, transport, and catabolism]
- basG (ABUW_1182): histidine decarboxylase [Amino acid transport and metabolism]
- ABUW_1183: hypothetical protein
- ABUW_1184: ABC transporter, ATP-binding protein [Defense mechanisms]
- ABUW_1185: ABC transporter [Defense mechanisms]
- basH (ABUW_1186): thioesterase [Secondary metabolites biosynthesis, transport, and catabolism]
- basI (ABUW_1187): phosphopantetheinyl transferase [Secondary metabolites biosynthesis, transport, and catabolism]
- basJ (ABUW_1188): isochorismate synthetase [Coenzyme transport and metabolism]
- ABUW_1355: complement control module protein [Inorganic ion transport and metabolism]
- ABUW_1364: alpha/beta hydrolase fold protein [Function unknown]
- ABUW_1598: hypothetical protein [Inorganic ion transport and metabolism]
- ABUW_1655: TonB-dependent siderophore receptor [Inorganic ion transport and metabolism]
- ABUW_2074: transcriptional regulator, fur family [Inorganic ion transport and metabolism]
- ABUW_2075: isochorismatase [Secondary metabolites biosynthesis, transport, and catabolism]
- ABUW_2076: 2,3-dihydro-2,3-dihydroxybenzoate dehydrogenase [Lipid transport and metabolism]
- ABUW_2165: outer-membrane receptor for Fe(III)-coprogen,Fe(III)-ferrioxamine B and Fe(III)-rhodotrulic acid [Inorganic ion transport and metabolism]
- ABUW_2166: hypothetical protein
- ABUW_2167: iron-regulated membrane protein [Function unknown]
- ABUW_2168: hypothetical protein
- ABUW_2178: rhizobactin siderophore biosynthesis protein RhbD [Translation, ribosomal structure and biogenesis]
- ABUW_2182: TonB-dependent receptor [Inorganic ion transport and metabolism]
- ABUW_2183: dimethylmenaquinone methyltransferase [Coenzyme transport and metabolism]
- ABUW_2184: hypothetical protein [Function unknown]
- ABUW_2185: siderophore biosynthesis protein [Secondary metabolites biosynthesis, transport, and catabolism]
- ABUW_2186: siderophore biosynthesis protein [Secondary metabolites biosynthesis, transport, and catabolism]
- ABUW_2187: transporter, major facilitator family [Intracellular trafficking, secretion, and vesicular transport]
- ABUW_2188: hypothetical protein [Secondary metabolites biosynthesis, transport, and catabolism]
- ABUW_2189: IucA/IucC-family aerobactin siderophore biosynthesis component [Secondary metabolites biosynthesis, transport, and catabolism]
- ABUW_2828: TonB-dependent siderophore receptor [Inorganic ion transport and metabolism]
- pfeA (ABUW_2916): TonB dependent outer membrane siderophore receptor protein [Inorganic ion transport and metabolism]
- ABUW_2984: hypothetical protein [Function unknown]
- ABUW_2986: putative transmembrane sensor protein FecR [Inorganic ion transport and metabolism]
- ABUW_2987: RNA polymerase sigma factor FecI [Transcription]
- ABUW_3425: MotA/TolQ/ExbB proton channel [Intracellular trafficking, secretion, and vesicular transport]
- ABUW_3426: TonB protein [Cell wall/membrane/envelope biogenesis]
- ABUW_3464: hypothetical protein [Function unknown]
- feoA (ABUW_3633): iron transporter [Inorganic ion transport and metabolism]
